Disease: Mucinous colorectal carcinoma
Species: Homo sapiens
Database: DisGeNET, all sources
UMLS: C4531084
Class: Neoplastic Process

Score below 0.1, mostly text-mined (7):
AKT1, APC, EZH2, KRAS, SMAD4, PIK3CA, TP53
